# ectodermal dysplasia 1

Organism: Homo sapiens
Source: Alliance of Genome Resources disease annotations
Evidence codes: IAGP association of genotype and phenotype; IEA electronic annotation

A hypohidrotic ectodermal dysplasia that has material basis in X-linked recessive mutation in EDA on chromosome Xq13.1.

Associated genes (1):
- EDA (ectodysplasin A): implicated via orthology, IEA based on Eda (Mmu) | implicated, IAGP PMID:8696334; IAGP

Identifier: DOID:0111664
Synonyms: anhidrotic ectodermal dysplasia 1; anhydrotic ectodermal dysplasia 1; Christ Siemens Touraine syndrome; CST syndrome; CST syndromes; ECTD1
Parent terms: is a X-linked recessive disease; is a hypohidrotic ectodermal dysplasia
